Apoplast
Homo sapiens, Harmonizome dataset COMPARTMENTS Text-mining Protein Localization Evidence Scores 2025

The cell membranes and intracellular regions in a plant are connected through plasmodesmata, and plants may be described as having two major compartments: the living symplast and the non-living apoplast. The apoplast is external to the plasma membrane and includes cell walls, intercellular spaces and the lumen of dead structures such as xylem vessels. Water and solutes pass freely through it. (Gene Ontology, GO_0048046)

Link: http://amigo.geneontology.org/amigo/term/GO:0048046
Set type: cellular component
Association: protein-cellular component associations from automated text-mining of biomedical literature
Measurement: association by text-mining

Genes (1000):
MYB, FHDC1, PRODH, ZNF346, EMG1, SLC11A1, LAX1, SFRP4, SLC20A2, MLEC, HPGDS, ZBTB25, ATP6AP1, HBS1L, APEX1, PPA1, CALM3, KDELR1, ATP12A, ATP4A, CALML3, PXDN, PXDNL, LOC102724560, CALML4,
PPP3R2, CALML6, CALML5, ALDH18A1, CHORDC1, TMEM37, UGP2, TXN2, GDPGP1, GUSB, ADCY10, GSR, MAPK6, BAK1, HRC, EXOC7, SNRK, FBF1, ADH5, MAP2K5, GLRX, SYCP2, CDIP1, GIPC1, EEF1A1,
PCDHB16, EBF3, TXK, GOLPH3, EEF1A2, AGO1, PCDHGA5, PRH1, ILKAP, PRH2, MYC, MIOX, ENPP1, CRISP1, AMY1B, CRISP2, AMY2B, NPR1, AMY2A, TNFRSF10B, RTP1, CRISP3, HSPA4, AOC1, SLC39A1,
ETF1, AOC3, LOX, GPX3, BCKDHA, GPX7, EBF1, EXOC2, GPX6, GPX2, TCF15, GPX5, SKP1, GPX8, CHIT1, RSPH3, ANXA8L1, CA8, SLC48A1, NOA1, MT1E, LAP3, MAPK4, CAMTA2, CALR,
GAPDH, DAD1, SLC26A2, SLC50A1, HSP90AB1, HSP90AA1, TGFBI, SLCO6A1, NHS, SIX1, SLC25A21, OPN1LW, SLC31A1, SIX6, MAP2K2, TFF3, SLC13A4, TINF2, EBF2, AZIN2, HAO1, FMO1, RPS2, UGDH, ALG11,
CXXC5, NLRX1, GLO1, DICER1, IGSF9, PXYLP1, ACSL1, PPIG, ACOX1, PSORS1C2, PSMD5, CHIA, SLC35A2, ACSL6, PCDHB11, LGALS4, EEF2KMT, GPHA2, SIX4, GLUL, ALDH4A1, CHD7, AGL, LRR1, SUCLG2,
PAPSS2, SRMS, TPST1, PAPSS1, SLC31A2, CAMTA1, ALG3, SIX5, LACC1, SOS2, MAP3K1, R3HCC1L, TBL1X, TPCN1, TMBIM6, FRK, PIK3C2A, UGT3A2, AGFG1, CUL1, UGT3A1, CORO1C, COMT, MAT1A, ATP2B4,
CTDSP2, MILR1, IL17C, KLK15, TRIT1, KCNN4, FGL1, AGO4, GIN1, LSM4, SF3B2, EPC1, CRYGD, CYP51A1, EBF4, MDH2, RAI1, GALP, H6PD, EXOC1, SIX3, SOS1, CST9L, OPHN1, MISP,
TOX3, BNIP2, UBL4A, MAT2A, CRY1, TAC4, RAP2A, AOX1, ALDH5A1, SUGT1, NFYA, CTDSPL, CPA1, NFYC, TAX1BP3, ZFP62, XDH, SLC15A4, NFYB, LCE1A, PLPP6, B3GALT4, GABARAPL2, FKBPL, MAPK3,
HSPD1, EXOC5, ERI1, LAMTOR5, RALGDS, H2BC21, EXOC6, HSPB6, DHRS2, MAP2K1, RGS1, PHGDH, PIP4K2A, PAOX, CTRB1, CANX, SHMT1, CTRB2, DBI, MRS2, MTR, ISYNA1, DEFB103A, ACO2, KCNJ6,
SLC29A3, AGO2, CYBB, GPSM2, TFAP2A, EXOC8, RAB5A, SP100, TCF20, GABARAPL1, CALR3, RPN1, ANXA1, ASNS, ACO1, POFUT4, CRY2, ABCB1, CCNL2, EXOC3, PAICS, DNAI1, PCSK6, SCAF11, FAR1,
ABI1, AHCY, DNAH8, SPARC, ADAMTS2, NUB1, INVS, DUOX2, CCDC80, ADH1A, COPS4, DUOX1, UQCRQ, NAA15, RNASE10, CLTCL1, MMP10, AHSA1, PRTN3, DNAL1, PPP3R1, CCNB1, UGT1A5, EXOC4, BHMT2,
EDF1, MOAP1, NUP42, FBP1, BAX, RRS1, DET1, IPO5, ABCC1, CST9, MAP3K3, CYB5A, HPSE, HMGB3, UGT1A3, TPI1, WAC, SDF4, CES1, CLTC, SLC40A1, GLIS3, TYRP1, GGT1, SLC61A1,
BBOX1, GGPS1, PRDX4, CYB5B, NAPSA, AK5, DDX50, GALM, PNMA3, UPB1, SLC6A7, UGT1A9, GAS1, DNAJC22, NOX1, MED25, ACER3, TUB, SFMBT1, ABCB4, CD63, RGS12, DNAJB1, UGT2B11, ABCA3,
UGT2B28, THOC3, SLC2A5, ICE1, VTA1, ACSL5, RGS11, PSCA, YME1L1, CIRBP, UGT2A3, UGT2B10, XYLT1, CHGA, UGT2A2, ATP5IF1, SLC47A1, PNMA1, TRIM25, SLC30A1, B3GAT2, SLC7A3, CUL3, TREH, BBX,
MALT1, ERN2, AKT1, GAD1, SCD, TAF4, CCDC83, NCBP2, GRID2, UGT2B4, MAPK1, DUSP12, UGT2B15, HNF1A, SUOX, SHMT2, NAT8, ENGASE, ABCC3, UGT2B17, NOC2L, HSPE1, NIT2, MMP11, NANS,
PIF1, DEF8, MOGAT2, VPS4B, AANAT, SERPINB9, GALK1, GAS2, RNPEP, NIT1, RABAC1, STRADA, GSX1, ARHGEF4, ITPK1, GALE, SP3, ASMT, PLS1, SDF2, SLC44A1, PGA4, H3-5, H3-7, H3-4,
PNMA2, H3C7, PEBP4, SERF1A, H3-3B, NXNL2, GGCT, BFSP2, NXN, CES2, AGO3, UGT2B7, SLC1A5, GBA1, DNAI7, TKTL1, OAT, PGA3, XPR1, PPP1CC, STK24, PPP1CB, TKT, CTSB, CD151,
FDFT1, TXNL4B, RGS21, CFH, ABI3, RGS6, RPIA, ZKSCAN7, TSPO, HTN1, HOOK3, ST8SIA4, ARHGEF1, CYB561, ABI2, TRIM67, EIF4A1, UGT1A7, UGT1A8, RGS7, PEBP1, RGS18, RACK1, RAB11A, UGT1A10,
FDPS, SLC25A1, FSD1, TKTL2, RGS8, STT3A, NTSR1, RGS17, UGT1A4, RGS20, RGS10, KRT3, UGT1A1, MT1A, SLPI, SEC24B, H2AZ1, SPINK1, RAD51, PRNP, P4HB, FA2H, CCDC110, CKAP2, GBE1,
NFX1, POTEF, RGS16, UGT1A6, MITF, DACT1, NSG2, ZNF12, H2AC19, APAF1, GSX2, MPEG1, PKM, MED28, OPLAH, LGMN, HMGA1, CAPRIN1, NLRP6, NFXL1, GRPEL2, H2AC20, TTR, CYP1B1, RGS4,
PGA5, EEF2, YIPF1, PRDX5, SLC15A3, CD2, SORD, TERF1, RGS5, GEMIN6, ATOX1, NLRP2, SNAP47, ICE2, CCS, HAND1, MTERF1, ACE, RNASE3, ADCY4, FYCO1, CHML, MANBA, NRL, BRD1,
ACLY, ERV3-1, ABCC4, SLC11A2, SERPINA1, ERVFRD-1, CD55, CLPB, CD302, ANK1, REL, ERVW-1, LRBA, TPT1, ADH7, STMP1, CHMP2A, BIN2, RGS19, LINS1, KLHL24, ALDH7A1, SRI, PIGM, NECTIN3,
HAGH, STIP1, HMGCR, MANF, VPS4A, HEBP2, SP7, VIPR1, AFG1L, GMPS, MRPL58, MAN1A1, TMC6, LY96, GPR161, POMGNT1, CS, SMPD2, PPP6C, SERPINA3, SEC61A1, GSTO2, AOC2, COPS3, ERN1,
SGMS2, TNFSF15, ARF4, AKR1A1, VDAC2, CERK, EEF1B2, CASP1, EIF4A2, SCAI, VPS29, SUB1, CASP3, RPL15, RPL12, MRPS7, MED18, SPI1, COPS5, H2BC3, SRRT, MSMB, ANK2, GADD45G, ATAD1,
MAP3K4, H2BC4, ENO4, CD9, VCX, TOX, ACOX3, OGA, HAMP, GGH, PREB, DERL1, SLC20A1, STAG2, PRDX3, MED14, MOCOS, NLRP3, SCAMP1, FLII, PYCR1, TAOK2, PMEPA1, MTHFR, PFN1,
SEC24A, ELL, ARAF, SAMD5, RBX1, URB2, CLNS1A, NR2F6, AASS, CEBPZ, OR6X1, GLIPR1, TRNT1, ANK3, PFN3, DR1, ADH1B, GYG2, ZNF212, STT3B, RPS3A, FAU, PRSS3, EPN2, H2BK1,
MLST8, H2BW1, H2BW2, H2BC12L, HSPA6, H2BC13, EDDM3A, H2BC18, IPPK, GSTM1, H2BC9, H2BC14, H2BC17, H2BC26, TIPRL, MAL2, BIK, AP2A1, ATP5PF, H2BC15, TRPC4AP, TMPRSS15, RBM8A, PSAT1, LTB,
H2BC11, TFDP3, PADI1, H2BC12, ERLN, PFN4, GLYCTK, H2BC1, HACD3, SENP3, SNX1, P4HA2, VCP, DUSP4, H2BC5, TPSAB1, ABCA12, MOGS, PEX11A, CTSL, MAN2C1, STOM, ANTXR2, PDHX, UAP1,
GTPBP1, ABCB5, SOD2, GLS2, HNMT, ALDH3B1, CD81, MGAT4B, ATAT1, IDH1, GAD2, MAP2K4, SMARCA2, FUOM, PPP4R1, GRAP2, GHDC, MRRF, LIPF, SUMO1, BCL10, GRPEL1, INS, WBP1L, HADHB,
NR0B2, P4HA1, CYCS, FRZB, ADSS2, SLCO2A1, CPOX, KLHL40, SURF4, ELF2, TEP1, NOX5, TOB1, UBE2I, TOM1, TYR, EVA1A, NLE1, CDIPT, PRG2, TMEM11, EGF, GYG1, CYP1A2, ALAD,
MAP4, PGAP1, GLYATL1, TLR4, EIF4E, ABCE1, NRIP1, ASPN, HSPA8, VEZF1, PPIH, ACRV1, PPOX, CER1, YAP1, PFKM, ABCG5, TPM3, SCPEP1, COX17, SLC35A1, GRID1, RPEL1, WDFY2, ITIH4,
GPT, ITK, MTCH2, RPS6KB2, SOD1, GPR132, FGB, CAMK2G, PFKL, ENDOU, UXS1, PAF1, CST4, RTL5, EIF1, CA6, PIWIL4, SHB, GLIPR2, PCDHA4, GPX4, EMP1, DOCK6, IFNA2, ENY2,
SLC4A1, PTGDR, GZMK, TSPAN16, CPB1, PEX2, ZAR1, EPN3, RNASET2, PIWIL1, EEF1G, AK1, AK3, SPTLC2, ZNF569, SCAMP2, ECHS1, ABCC12, SLC3A1, RPLP2, RPTOR, CAMK4, PCSK1, RAN, ARG2,
IRF6, MPZ, CTRL, RCCD1, CDC42, RNASE2, ABCG1, CYTIP, MGAT4A, ZNF629, ZNF763, JCHAIN, ZNF44, ZNF501, CHMP5, ZNF436, MCF2L2, FAR2, LDLR, CYP4A22, BANF1, CIAPIN1, IDH2, MED15, GGT7,
YRDC, ABCF3, OGDH, ANXA4, AVPR2, HAP1, CREB3L4, ACSL4, COG3, AVL9, ASPRV1, FOXD3, PHC3, SEC13, ALDH9A1, GSTO1, SYNGAP1, IVD, BCHE, LTF, CRYZ, POLR2B, MATN3, MVK, GMDS,
HSPA1B, ADCK2, REM1, SLC30A5, SRSF1, NPPA, MAP3K5, PI3, IL10, TMEM63C, ARF1, SPX, GTPBP4, TUBA3D, RNASE8, CTNNA2, LOC102724197, GHR, KCNK15, SLC6A15, HDAC9, AKT2, CEP135, PREPL, CBX1,
WHR1, GJE1, CCDC6, HSP90B1, PRMT5, CIAO3, TUBA1C, GLTP, ESF1, PPTC7, FEN1, KPNA2, SERINC2, RPLP1, PIGB, DENND2B, SBK1, IDI1, MMD, ARHGDIA, MGAM, ABAT, UROD, MBOAT2, CLEC7A,
F11R, HMOX1, PPEF1, PARP1, PIGP, CAMK1D, ABCC8, ZFP2, MID2, FDX1, MYBL2, TAMALIN, CALM2, B4GALNT1, SMG7, SAA2, GSTZ1, TM7SF2, SCAF1, CAMK1, PADI4, TXNDC9, HTN3, NEDD8-MDP1, RBFOX1,
FKBP1C, MALL, PCTP, LGALS3, RMND5A, SMR3B, PIKFYVE, ELF3, LDHD, TALDO1, NSF, SLC9A4, TECR, PA2G4, GNE, REEP5, GAPDHS, BAZ2A, S100G, TBX1, HPD, RBM27, ADGRB3, ABCF1, EIF5AL1
